Organism: Xenopus laevis
Source: Gene Ontology annotations
Aspect: biological process
Evidence codes: IEA electronic annotation

Genes annotated directly (2):
- fat4.S (FAT atypical cadherin 4 S homeolog): acts upstream of or within, IEA
- fat4.L (FAT atypical cadherin 4 L homeolog): acts upstream of or within, IEA

GO term: heterophilic cell-cell adhesion
The attachment of an adhesion molecule in one cell to a nonidentical adhesion molecule in an adjacent cell.
Identifier: GO:0007157
Parent terms: is a cell-cell adhesion
